Compound: Mdivi-1
Species: Homo sapiens
Database: DSigDB
Evidence: PubChem bioassay activity

Targets (3):
- CYP2C19 (cytochrome P450 family 2 subfamily C member 19)
- CYP2C9 (cytochrome P450 family 2 subfamily C member 9)
- TDP1 (tyrosyl-DNA phosphodiesterase 1): Potency 25.929 uM
